# GOBP_GLYCOSIDE_METABOLIC_PROCESS

Organism: Mus musculus
Source: MSigDB 2026.2.Mm, GO biological process

glycoside metabolic process

Members (14):
Akr1a1, Akr1b1, Akr1c13, Akr1c18, Akr1c19, Akr1c21, Akr1c6, Cbr4, Fuca1, Fuca2, Gba1, Gba2, Gla, Naga

Exact source: GO:0016137
